Gene set: cargo receptor activity
Species: Homo sapiens
Database: Harmonizome dataset GO Molecular Function Annotations 2015
Description: Combining selectively with an extracellular macromolecule and delivering the macromolecule into the cell via endocytosis. (Gene Ontology, GO_0038024)
Link: http://amigo.geneontology.org/amigo/term/GO:0038024
Set type: molecular function

Genes (62):
ACKR2, ACKR3, ACKR4, APOBR, ASGR1, ASGR2, CD163, CD163L1, CD36, CD5, CD5L, CD6, CFI, COLEC12, CXCL16, DAB2, DMBT1, ENDOU, ENPP1, ENPP2, ENPP3, HHIPL1, ILDR1, LDLR, LGALS3BP,
LOXL2, LOXL3, LOXL4, LRP12, LRP1B, LRP6, LRP8, LRPAP1, MARCO, MSR1, OLR1, PGBD1, PRG4, PRSS12, SBSPON, SCARA3, SCARA5, SCARB1, SCARF1, SCARF2, SSC4D, SSC5D, STAB1, STAB2, SUSD2,
TFR2, TFRC, TINAG, TINAGL1, TMPRSS13, TMPRSS15, TMPRSS2, TMPRSS3, TMPRSS4, TMPRSS5, VLDLR, VTN
